# Proteolysis proteasome: E3: F box

Organism: Caenorhabditis elegans
Source: WormCat

Genes (445):
B0294.3, C05B5.5, C10E2.2, C14B1.3, C17C3.6, C24H12.1, C24H12.8, C27F2.7, C32B5.15, C33E10.1, C33E10.8, C38D9.8, C41H7.2, C43D7.8, C46C11.4, C47D12.4, C47F8.1, C53A3.1, dre-1, F08F3.6, F14D2.8, F15A4.2, F16B4.2, F21D9.1, F22E5.20,
F22G12.3, F23D12.2, F23D12.4, F25E5.5, F31E9.3, F34D6.1, F35E2.2, F35E2.8, F36H5.9, F37D6.4, F40G9.9, F42A10.6, F42A10.7, F43C9.1, F46E10.3, F47H4.2, F49D11.2, F54D5.9, F54H12.5, F55C9.11, F56A8.5, F56F10.2, F58E2.3, F58E2.4, F59B2.8,
F59B2.9, fbxa-1, fbxa-10, fbxa-100, fbxa-101, fbxa-102, fbxa-103, fbxa-104, fbxa-105, fbxa-106, fbxa-107, fbxa-108, fbxa-11, fbxa-111, fbxa-112, fbxa-113, fbxa-114, fbxa-115, fbxa-116, fbxa-118, fbxa-12, fbxa-120, fbxa-125, fbxa-126, fbxa-127,
fbxa-128, fbxa-13, fbxa-131, fbxa-133, fbxa-134, fbxa-135, fbxa-136, fbxa-137, fbxa-138, fbxa-139, fbxa-14, fbxa-140, fbxa-141, fbxa-142, fbxa-143, fbxa-144, fbxa-145, fbxa-147, fbxa-15, fbxa-150, fbxa-151, fbxa-152, fbxa-153, fbxa-154, fbxa-155,
fbxa-156, fbxa-157, fbxa-158, fbxa-16, fbxa-160, fbxa-163, fbxa-164, fbxa-165, fbxa-166, fbxa-167, fbxa-169, fbxa-17, fbxa-170, fbxa-171, fbxa-172, fbxa-174, fbxa-176, fbxa-179, fbxa-18, fbxa-181, fbxa-182, fbxa-183, fbxa-184, fbxa-185, fbxa-188,
fbxa-189, fbxa-19, fbxa-190, fbxa-192, fbxa-194, fbxa-196, fbxa-197, fbxa-199, fbxa-2, fbxa-20, fbxa-201, fbxa-202, fbxa-206, fbxa-208, fbxa-209, fbxa-21, fbxa-210, fbxa-211, fbxa-213, fbxa-214, fbxa-215, fbxa-216, fbxa-218, fbxa-219, fbxa-22,
fbxa-220, fbxa-221, fbxa-222, fbxa-224, fbxa-23, fbxa-24, fbxa-25, fbxa-26, fbxa-27, fbxa-28, fbxa-29, fbxa-3, fbxa-30, fbxa-31, fbxa-32, fbxa-35, fbxa-36, fbxa-37, fbxa-38, fbxa-39, fbxa-4, fbxa-40, fbxa-41, fbxa-42, fbxa-43,
fbxa-44, fbxa-45, fbxa-46, fbxa-47, fbxa-48, fbxa-5, fbxa-50, fbxa-51, fbxa-52, fbxa-53, fbxa-54, fbxa-55, fbxa-56, fbxa-59, fbxa-6, fbxa-60, fbxa-61, fbxa-62, fbxa-63, fbxa-64, fbxa-65, fbxa-66, fbxa-67, fbxa-69, fbxa-7,
fbxa-71, fbxa-72, fbxa-73, fbxa-74, fbxa-75, fbxa-76, fbxa-77, fbxa-78, fbxa-79, fbxa-80, fbxa-81, fbxa-82, fbxa-83, fbxa-84, fbxa-85, fbxa-86, fbxa-88, fbxa-89, fbxa-9, fbxa-90, fbxa-91, fbxa-92, fbxa-94, fbxa-95, fbxa-96,
fbxa-98, fbxa-99, fbxb-1, fbxb-10, fbxb-100, fbxb-101, fbxb-102, fbxb-103, fbxb-104, fbxb-105, fbxb-106, fbxb-107, fbxb-108, fbxb-11, fbxb-111, fbxb-112, fbxb-114, fbxb-115, fbxb-116, fbxb-117, fbxb-118, fbxb-119, fbxb-13, fbxb-14, fbxb-15,
fbxb-16, fbxb-17, fbxb-18, fbxb-19, fbxb-2, fbxb-20, fbxb-21, fbxb-22, fbxb-24, fbxb-25, fbxb-26, fbxb-29, fbxb-3, fbxb-30, fbxb-31, fbxb-32, fbxb-33, fbxb-34, fbxb-35, fbxb-36, fbxb-37, fbxb-38, fbxb-39, fbxb-40, fbxb-41,
fbxb-42, fbxb-43, fbxb-45, fbxb-46, fbxb-47, fbxb-48, fbxb-49, fbxb-5, fbxb-50, fbxb-51, fbxb-52, fbxb-53, fbxb-54, fbxb-55, fbxb-56, fbxb-57, fbxb-58, fbxb-59, fbxb-6, fbxb-60, fbxb-61, fbxb-62, fbxb-63, fbxb-64, fbxb-65,
fbxb-66, fbxb-67, fbxb-68, fbxb-69, fbxb-7, fbxb-70, fbxb-71, fbxb-72, fbxb-74, fbxb-75, fbxb-76, fbxb-77, fbxb-78, fbxb-79, fbxb-8, fbxb-81, fbxb-82, fbxb-83, fbxb-84, fbxb-85, fbxb-87, fbxb-88, fbxb-9, fbxb-90, fbxb-91,
fbxb-92, fbxb-93, fbxb-95, fbxb-96, fbxb-97, fbxb-98, fbxb-99, fbxc-1, fbxc-10, fbxc-11, fbxc-14, fbxc-15, fbxc-17, fbxc-18, fbxc-19, fbxc-2, fbxc-20, fbxc-21, fbxc-22, fbxc-23, fbxc-24, fbxc-25, fbxc-26, fbxc-27, fbxc-28,
fbxc-29, fbxc-3, fbxc-30, fbxc-31, fbxc-32, fbxc-33, fbxc-34, fbxc-36, fbxc-37, fbxc-38, fbxc-39, fbxc-4, fbxc-40, fbxc-42, fbxc-43, fbxc-44, fbxc-45, fbxc-47, fbxc-48, fbxc-49, fbxc-5, fbxc-50, fbxc-51, fbxc-52, fbxc-53,
fbxc-54, fbxc-55, fbxc-7, fbxc-8, fbxc-9, fbxl-1, fbxl-3, fbxl-4, fbxl-5, fbxo-11.2, fog-2, fsn-1, ftr-1, K02A6.3, K05F6.4, K05F6.8, K06A9.2, K06H7.2, K08C7.7, K08C9.5, mec-15, mfb-1, pes-2.1, pes-2.2, prom-1,
R03H10.1, R05H11.1, R10E8.6, R13H4.5, sdz-10, sdz-11, sdz-15, sdz-16, sdz-33, sdz-5, sdz-9, skpt-1, srh-208, T02G6.5, T02H6.5, T04D1.2, T05F1.13, T06E6.15, T07E3.4, T08E11.1, T10C6.10, T10E9.1, T14G8.2, T22G5.3, T27A1.3,
T27F6.8, T28B11.1, W04A8.5, W08F4.10, xrep-4, Y106G6H.9, Y20C6A.1, Y26E6A.2, Y37H2A.12, Y37H2A.7, Y39A1A.16, Y43B11AL.1, Y45F10B.12, Y46G5A.39, Y46G5A.7, Y46G5A.8, Y47H10A.2, Y50D7A.1, Y55F3AM.13, Y9C9A.8
